Organism: Rattus norvegicus
Source: Gene Ontology annotations
Aspect: biological process
Evidence codes: IBA biological aspect of ancestor; IDA direct assay; IEA electronic annotation; IEP expression pattern; IMP mutant phenotype; IPI physical interaction; ISO sequence orthology; ISS sequence or structural similarity; TAS traceable author statement

Genes annotated directly (62):
- Ada (adenosine deaminase): involved in, IEP PMID:15966013
- Areg (amphiregulin): involved in, IEP PMID:8806670
- Bad (BCL2-associated agonist of cell death): involved in, IEP PMID:17978575
- Bak1 (BCL2-antagonist/killer 1): involved in, IEP PMID:19143845
- Bcl2 (BCL2, apoptosis regulator): acts upstream of or within, ISO | involved in, IEA
- Bcl2l1 (Bcl2-like 1): involved in, IEP PMID:17869087
- Capn2 (calpain 2): involved in, IEP PMID:15101113
- Casp3 (caspase 3): involved in, IDA PMID:18479463; IEA
- Casp6 (caspase 6): involved in, IDA PMID:17571084; IEA
- Cat (catalase): involved in, IBA
- Cdk1 (cyclin-dependent kinase 1): involved in, IEP PMID:16963227
- Col1a1 (collagen type I alpha 1 chain): involved in, IEP PMID:10051504
- Crk (CRK proto-oncogene, adaptor protein): involved in, IPI with Ptk2b PMID:16187300
- Cryaa (crystallin, alpha A): acts upstream of or within, ISO | involved in, IDA PMID:7556464
- Cryab (crystallin, alpha B): acts upstream of or within, ISO | involved in, IEP PMID:18420382
- Cyp11a1 (cytochrome P450, family 11, subfamily a, polypeptide 1): involved in, IMP PMID:14635199
- Ddit3 (DNA-damage inducible transcript 3): involved in, IEP PMID:12609979
- Dusp1 (dual specificity phosphatase 1): involved in, IEP PMID:11679970; IEP PMID:7540516
- Eef2 (eukaryotic translation elongation factor 2): involved in, IEP PMID:15211596
- Ep300 (EP300 lysine acetyltransferase): involved in, IEP PMID:17457521
- Erbb4 (erb-b2 receptor tyrosine kinase 4): involved in, IEP PMID:15385548
- Fkbp1b (FKBP prolyl isomerase 1B): involved in, IEP PMID:18611397
- Fosl1 (FOS like 1, AP-1 transcription factor subunit): involved in, IEP PMID:11053775
- Gja3 (gap junction protein, alpha 3): involved in, IDA PMID:15467523
- Gnao1 (G protein subunit alpha o1): involved in, IEP PMID:11100733
- Gpx1 (glutathione peroxidase 1): acts upstream of or within, ISO | involved in, IBA; IEA; ISO
- Grk2 (G protein-coupled receptor kinase 2): involved in, IEP PMID:16337875
- Hmox1 (heme oxygenase 1): involved in, IDA PMID:17430897
- Hspd1 (heat shock protein family D (Hsp60) member 1): involved in, IEP PMID:8569188
- Jun (Jun proto-oncogene, AP-1 transcription factor subunit): involved in, IEP PMID:11053775
- Kcna5 (potassium voltage-gated channel subfamily A member 5): involved in, IEP PMID:16735674
- Lck (LCK proto-oncogene, Src family tyrosine kinase): involved in, IDA PMID:9325251
- Ldha (lactate dehydrogenase A): involved in, IEP PMID:16154111
- Mapk1 (mitogen activated protein kinase 1): involved in, IEP PMID:11679970
- Mapk8 (mitogen-activated protein kinase 8): involved in, IDA PMID:14707549
- Mb (myoglobin): involved in, IDA PMID:12126758
- Mmp2 (matrix metallopeptidase 2): involved in, IDA PMID:16934674
- mt-Nd5 (NADH dehydrogenase 5, mitochondrial): involved in, IEP PMID:9788897
- mt-Nd6 (NADH dehydrogenase 6, mitochondrial): involved in, IEP PMID:9788897
- Nptxr (neuronal pentraxin receptor): involved in, IEP PMID:17397968
- Olr1 (oxidized low density lipoprotein receptor 1): involved in, IEP PMID:16055083
- Pdgfrb (platelet derived growth factor receptor beta): involved in, IEP PMID:12226102; IEA
- Pla2g4a (phospholipase A2 group 4A): involved in, IEP PMID:16864412
- Plcg1 (phospholipase C, gamma 1): involved in, IEP PMID:17982259
- Pld2 (phospholipase D2): involved in, IMP PMID:15705590
- Prkaa1 (protein kinase AMP-activated catalytic subunit alpha 1): involved in, IEA; ISO
- Prkcd (protein kinase C, delta): involved in, IEP PMID:12226102; IEP PMID:17397968
- Ptk2b (protein tyrosine kinase 2 beta): involved in, IPI with Crk PMID:16187300
- Rela (RELA proto-oncogene, NF-kB subunit): involved in, IEP PMID:17454138
- Sdc1 (syndecan 1): involved in, IEP PMID:12859973
- Slc4a1 (solute carrier family 4 member 1 (Diego blood group)): involved in, IDA PMID:20946910
- Slc8a1 (solute carrier family 8 member A1): involved in, IEP PMID:17446483
- Sod1 (superoxide dismutase 1): acts upstream of or within, ISO | involved in, ISS
- Sod2 (superoxide dismutase 2): acts upstream of or within, ISO | involved in, IEP PMID:19917063; IEA
- Src (SRC proto-oncogene, non-receptor tyrosine kinase): involved in, IEP PMID:12226102
- Star (steroidogenic acute regulatory protein): involved in, IEP PMID:14635199
- Stat1 (signal transducer and activator of transcription 1): involved in, IEP PMID:17607690
- Stat4 (signal transducer and activator of transcription 4): involved in, IEP PMID:17607690
- Txnip (thioredoxin interacting protein): involved in, IEP PMID:12011048
- Txnrd2 (thioredoxin reductase 2): involved in, TAS PMID:9988709
- Ube3a (ubiquitin protein ligase E3A): involved in, IEP PMID:17883392
- Xdh (xanthine dehydrogenase): involved in, IEP PMID:3162724

Genes annotated directly: acts upstream of or within, ISO (9):
- Abcc9 (ATP binding cassette subfamily C member 9)
- Fchsd1 (FCH and double SH3 domains 1)
- Kpna4 (karyopherin subunit alpha 4)
- Lig1 (DNA ligase 1)
- Nr4a3 (nuclear receptor subfamily 4, group A, member 3)
- Park7 (Parkinsonism associated deglycase)
- Ppp1r15b (protein phosphatase 1, regulatory subunit 15B)
- Ppp2cb (protein phosphatase 2 catalytic subunit beta)
- Trpa1 (transient receptor potential cation channel, subfamily A, member 1)

Genes annotated directly: involved in, ISO (7):
Adam9, Hba-a1, Hba-a2, Hbb-b1, Hp, Prdx3, Sirt1

Further genes annotated to more specific terms (114):
Abl1, Ager, Aifm1, Ankzf1, Anxa1, Apex1, Aqp1, Arg1, Arpc2, Axl, Bax, Becn1, Bnip3, Capn1, Casp12, Cblb, Cbx8, Cdkn2a, Cfh, Cfl1, Cpe, Cst3, Cyp1b1, Daxx, Dicer1,
Ect2, Edn1, Ern1, Ets1, Ezh2, F3, Fabp1, Fas, Foxo1, Fxn, Fyn, Gata5, Gsk3b, H19, Hdac2, Hdac6, Hif1a, Hsd3b1, Hsf1, Hsp90aa1, Hspa8, Hspb1, Il18, Il18bp, Il18rap,
Il6, Kat5, Kdm6b, Klf2, Klf4, Klf6, Lcn2, Map1lc3a, Map3k5, Mapk13, Mapk7, Mdm2, Mff, Mif, Mir103a1, Mir103a2, Mir107, Mir126a, Mir21, Mir210, Myb, Myh7, Net1, Nfe2l2, Ngb,
Nkx2-5, Nol3, Nppa, Nqo1, Optn, Oser1, Pcgf2, Pcna, Pdgfd, Plekha1, Ppef2, Ppif, Ppp5c, Ptpn11, Rbfox2, Rhob, Ripk1, Ripk3, Rnf146, Rps3, Rps3l1, Serpine1, Setx, Shc1, Sirpa,
Sirt6, Smpd3, Sphk1, Stat6, Tmem132a, Tnfaip3, Top2b, Traf6, Trpc6, Trpm2, Txn1, Xiap, Zfp277, Zfp580

GO term: response to hydrogen peroxide
Any process that results in a change in state or activity of a cell or an organism (in terms of movement, secretion, enzyme production, gene expression, etc.) as a result of a hydrogen peroxide (H2O2) stimulus.
Identifier: GO:0042542
Parent terms: is a response to reactive oxygen species
Child terms with annotated genes: detoxification of hydrogen peroxide (3); cellular response to hydrogen peroxide (127)
